# acetylpyruvate hydrolase activity

Organism: Mus musculus
Source: Gene Ontology annotations
Aspect: molecular function
Evidence codes: EXP inferred from experiment; IBA biological aspect of ancestor; IEA electronic annotation; ISO sequence orthology; ISS sequence or structural similarity

Catalysis of the reaction: acetylpyruvate + H2O = acetate + H+ + pyruvate.

Genes annotated directly (1):
- Fahd1 (fumarylacetoacetate hydrolase domain containing 1): enables, EXP PMID:32068790; ISS; IBA; IEA; 1 more

Identifier: GO:0018773
Parent terms: is a hydrolase activity, acting on carbon-carbon bonds, in ketonic substances
